Organism: Homo sapiens
Source: miEAA, GO Annotations indirect mature

microRNAs (92):
- hsa-miR-103a-2-5p
- hsa-miR-106a-3p
- hsa-miR-1207-5p
- hsa-miR-1224-5p
- hsa-miR-1237-3p
- hsa-miR-124-3p
- hsa-miR-1265
- hsa-miR-1267
- hsa-miR-128-3p
- hsa-miR-129-5p
- hsa-miR-1304-5p
- hsa-miR-130b-3p
- hsa-miR-130b-5p
- hsa-miR-155-5p
- hsa-miR-16-5p
- hsa-miR-192-3p
- hsa-miR-211-5p
- hsa-miR-2115-3p
- hsa-miR-2116-5p
- hsa-miR-216a-3p
- hsa-miR-22-5p
- hsa-miR-3119
- hsa-miR-3120-5p
- hsa-miR-3128
- hsa-miR-3147
- hsa-miR-3171
- hsa-miR-3182
- hsa-miR-3191-5p
- hsa-miR-326
- hsa-miR-330-5p
- hsa-miR-361-5p
- hsa-miR-3613-3p
- hsa-miR-3614-3p
- hsa-miR-367-5p
- hsa-miR-3671
- hsa-miR-3680-3p
- hsa-miR-3681-3p
- hsa-miR-377-3p
- hsa-miR-3915
- hsa-miR-3928-3p
- hsa-miR-4328
- hsa-miR-4425
- hsa-miR-450a-1-3p
- hsa-miR-4652-3p
- hsa-miR-4666b
- hsa-miR-4677-5p
- hsa-miR-4684-3p
- hsa-miR-4689
- hsa-miR-4720-5p
- hsa-miR-4735-5p
- hsa-miR-4736
- hsa-miR-4743-3p
- hsa-miR-4747-5p
- hsa-miR-4753-3p
- hsa-miR-4763-3p
- hsa-miR-4776-3p
- hsa-miR-4799-3p
- hsa-miR-5011-3p
- hsa-miR-518c-5p
- hsa-miR-5196-5p
- hsa-miR-548ao-5p
- hsa-miR-548ax
- hsa-miR-5582-3p
- hsa-miR-5585-5p
- hsa-miR-5588-5p
- hsa-miR-562
- hsa-miR-5683
- hsa-miR-5692a
- hsa-miR-593-3p
- hsa-miR-607
- hsa-miR-6076
- hsa-miR-6764-3p
- hsa-miR-6797-3p
- hsa-miR-6814-5p
- hsa-miR-6817-3p
- hsa-miR-6818-3p
- hsa-miR-6824-3p
- hsa-miR-6844
- hsa-miR-6846-3p
- hsa-miR-6858-5p
- hsa-miR-6873-3p
- hsa-miR-6888-3p
- hsa-miR-6895-3p
- hsa-miR-7110-3p
- hsa-miR-7150
- hsa-miR-7843-3p
- hsa-miR-7849-3p
- hsa-miR-8055
- hsa-miR-8066
- hsa-miR-8485
- hsa-miR-93-5p
- hsa-miR-942-5p

microRNA set: cGMP-inhibited cyclic-nucleotide phosphodiesterase activity (GO:0004119)
